GOBP_NEGATIVE_REGULATION_OF_HORMONE_SECRETION
Mus musculus, MSigDB 2026.2.Mm, GO biological process

negative regulation of hormone secretion

Exact source: GO:0046888

Members (108):
Abcc8, Acvr1c, Adipoq, Adora1, Adra2a, Anxa5, Cartpt, Ccn3, Chga, Crh, Crhbp, Crhr2, Cry1, Cry2, Drd2, Edn1, Edn2, Edn3, Eny2, Epha5, Fam3d, Ffar4, Fgf23, Fkbp1b, Foxo1,
Ghrl, Ghsr, Gja1, Gnai1, Gnao1, Gnaq, Gnaz, Hadh, Hdac1, Hmgcr, Igfbp3, Il11, Il1b, Il6, Inha, Inhbb, Irs1, Jagn1, Kalrn, Kcnb1, Kcnj11, Kcnj6, Kcnk9, Kcnq1, Klf7,
Lep, Lif, Madd, Map4k4, Midn, Mtnr1a, Mtnr1b, Mup1, Mup11, Mup2, Mup3, Mup4, Mup5, Ndufaf2, Nmb, Nmu, Nmur1, Nos1, Npff, Npvf, Npy1r, Nrg1, Nucb2, Oprk1, Oprm1,
Osm, Pde1c, Pde3b, Pde4c, Pde8b, Pfkl, Pim3, Pparg, Ppp3ca, Prkn, Psmd9, Ptger3, Ptpmt1, Ptpn11, Rab11fip1, Rab11fip3, Rab11fip5, Rest, Rptor, Sirt1, Sirt4, Srebf1, Srrm3, Stxbp5l, Sytl4,
Tacr2, Tbc1d1, Tspo, Ucn, Ucn2, Ucp2, Uts2, Vsnl1
